GOBP_DETERMINATION_OF_LEFT_RIGHT_ASYMMETRY_IN_LATERAL_MESODERM
Mus musculus, MSigDB 2026.2.Mm, GO biological process

determination of left/right asymmetry in lateral mesoderm

Exact source: GO:0003140

Members (6):
- Nodal (nodal growth differentiation factor)
- Smad2 (SMAD family member 2)
- Smo (smoothened, frizzled class receptor)
- Cited2 (Cbp/p300-interacting transactivator, with Glu/Asp-rich carboxy-terminal domain, 2)
- Shh (sonic hedgehog signaling molecule)
- Dand5 (DAN domain family member 5, BMP antagonist)
